Organism: Homo sapiens
Source: MSigDB 2026.2.Hs, Human Phenotype Ontology

Members (29):
RRAS, KMT2D, BRAF, CHD7, SEMA3E, CBL, RIT1, SOS2, EYA1, KRAS, ESRP1, SOS1, PTPN11, SIX5, ZSCAN10, MRAS, SOX10, GREB1L, SIX1, FOXP2, NRAS, FGFR2, LZTR1, RASA2, RRAS2,
KDM6A, DOT1L, RAF1, SPRED2

Set: HP_ABNORMAL_SEMICIRCULAR_CANAL_MORPHOLOGY
Abnormal semicircular canal morphology. An abnormality of the morphology of the semicircular canal. [HPO_CONTRIBUTOR:DDD_dfitzpatrick]
Exact source: HP:0011380
